# DNA repair complex (GO:1990391)

Organism: Homo sapiens
Source: miEAA, GO Annotations indirect mature

microRNAs (197):
hsa-miR-128-3p, hsa-miR-30e-5p, hsa-miR-4537, hsa-miR-497-5p, hsa-miR-192-5p, hsa-miR-572, hsa-miR-6867-3p, hsa-miR-4747-3p, hsa-miR-6872-3p, hsa-miR-769-5p, hsa-miR-4668-3p, hsa-miR-4468, hsa-miR-7109-3p, hsa-miR-6864-5p, hsa-miR-1-3p, hsa-miR-6771-5p, hsa-miR-4465, hsa-miR-30c-5p, hsa-miR-6072, hsa-miR-146a-5p, hsa-miR-19b-3p, hsa-miR-101-5p, hsa-miR-3612, hsa-miR-8073, hsa-miR-485-5p,
hsa-miR-6735-5p, hsa-miR-186-3p, hsa-miR-3136-3p, hsa-miR-34a-5p, hsa-miR-6132, hsa-miR-6759-3p, hsa-miR-548n, hsa-miR-7155-3p, hsa-miR-6754-5p, hsa-miR-223-3p, hsa-miR-6838-5p, hsa-miR-376c-3p, hsa-miR-6504-3p, hsa-miR-22-3p, hsa-miR-3133, hsa-miR-500b-3p, hsa-miR-564, hsa-let-7b-5p, hsa-miR-618, hsa-miR-331-3p, hsa-miR-646, hsa-miR-7160-5p, hsa-miR-100-5p, hsa-miR-4307, hsa-miR-218-5p,
hsa-miR-155-5p, hsa-let-7f-5p, hsa-miR-2467-3p, hsa-miR-6891-3p, hsa-miR-125a-3p, hsa-miR-20b-5p, hsa-miR-7843-5p, hsa-miR-320a-3p, hsa-miR-6879-5p, hsa-miR-526b-5p, hsa-miR-4524a-5p, hsa-miR-18a-5p, hsa-miR-6776-3p, hsa-miR-101-3p, hsa-miR-1272, hsa-miR-4287, hsa-miR-99b-3p, hsa-miR-4441, hsa-miR-193b-3p, hsa-miR-6746-5p, hsa-miR-124-3p, hsa-miR-578, hsa-miR-21-5p, hsa-miR-543, hsa-miR-432-5p,
hsa-miR-15a-5p, hsa-miR-603, hsa-miR-335-5p, hsa-miR-484, hsa-miR-137-3p, hsa-miR-548c-3p, hsa-miR-425-5p, hsa-miR-3941, hsa-miR-5007-3p, hsa-miR-1297, hsa-miR-505-3p, hsa-miR-500a-5p, hsa-miR-6511a-5p, hsa-miR-8485, hsa-miR-4770, hsa-miR-219b-3p, hsa-miR-216a-5p, hsa-miR-7855-5p, hsa-miR-122-5p, hsa-miR-3179, hsa-miR-6808-5p, hsa-miR-498-5p, hsa-miR-4282, hsa-miR-30b-5p, hsa-miR-665,
hsa-miR-106a-5p, hsa-miR-6722-3p, hsa-miR-4695-5p, hsa-miR-30a-5p, hsa-miR-1287-3p, hsa-miR-708-5p, hsa-miR-4438, hsa-miR-378a-5p, hsa-miR-6870-3p, hsa-miR-18a-3p, hsa-miR-4722-5p, hsa-miR-143-3p, hsa-miR-17-5p, hsa-miR-6836-5p, hsa-miR-4478, hsa-miR-4726-3p, hsa-let-7c-5p, hsa-miR-4681, hsa-miR-203a-3p, hsa-miR-4735-3p, hsa-miR-759, hsa-miR-940, hsa-miR-4524b-5p, hsa-miR-4632-5p, hsa-miR-7151-3p,
hsa-miR-1827, hsa-miR-1909-3p, hsa-miR-3929, hsa-miR-4685-3p, hsa-miR-7113-3p, hsa-miR-374a-5p, hsa-miR-129-5p, hsa-miR-224-5p, hsa-miR-26a-5p, hsa-miR-181c-5p, hsa-miR-1306-5p, hsa-miR-1245a, hsa-miR-26b-5p, hsa-miR-10b-5p, hsa-miR-34c-3p, hsa-miR-650, hsa-miR-9-3p, hsa-miR-92a-3p, hsa-miR-181b-5p, hsa-miR-1910-3p, hsa-miR-25-3p, hsa-miR-329-3p, hsa-miR-4649-3p, hsa-miR-6884-5p, hsa-miR-944,
hsa-miR-30d-5p, hsa-miR-8054, hsa-miR-6893-5p, hsa-miR-181a-5p, hsa-let-7a-5p, hsa-miR-212-3p, hsa-miR-4691-3p, hsa-miR-18b-5p, hsa-miR-4635, hsa-miR-3144-3p, hsa-miR-503-5p, hsa-miR-302f, hsa-miR-4469, hsa-miR-4768-3p, hsa-miR-548av-5p, hsa-miR-3157-5p, hsa-miR-186-5p, hsa-miR-221-5p, hsa-miR-1292-5p, hsa-miR-377-3p, hsa-miR-24-3p, hsa-miR-181d-5p, hsa-miR-6088, hsa-miR-7515, hsa-miR-6081,
hsa-miR-424-5p, hsa-miR-1226-3p, hsa-miR-4262, hsa-miR-421, hsa-miR-451b, hsa-miR-23b-3p, hsa-miR-8070, hsa-miR-362-3p, hsa-miR-6840-3p, hsa-miR-15b-5p, hsa-miR-98-5p, hsa-miR-483-3p, hsa-miR-4270, hsa-miR-19a-3p, hsa-miR-4454, hsa-miR-1279, hsa-miR-221-3p, hsa-miR-215-5p, hsa-miR-548k, hsa-miR-16-5p, hsa-miR-195-5p, hsa-miR-4436b-3p
